Organism: Homo sapiens
Source: Harmonizome dataset GO Biological Process Annotations 2025
Set type: biological process
Association: gene-biological process associations from curated gene annotations
Measurement: association by literature curation

Genes (43):
- NGRN (neugrin, neurite outgrowth associated)
- MPV17L2 (MPV17 mitochondrial inner membrane protein like 2)
- MTERF3 (mitochondrial transcription termination factor 3)
- DDX3X (DEAD-box helicase 3 X-linked)
- RPS27L (ribosomal protein S27 like)
- VCX (variable charge X-linked)
- RPS15 (ribosomal protein S15)
- RPS19 (ribosomal protein S19)
- DHX29 (DExH-box helicase 29)
- RPS5 (ribosomal protein S5)
- BOP1 (BOP1 ribosomal biogenesis factor)
- EIF6 (eukaryotic translation initiation factor 6)
- RPL11 (ribosomal protein L11)
- MDN1 (midasin AAA ATPase 1)
- ERAL1 (Era like 12S mitochondrial rRNA chaperone 1)
- NOA1 (nitric oxide associated 1)
- FAU (FAU ubiquitin like and ribosomal protein S30 fusion)
- MRPS7 (mitochondrial ribosomal protein S7)
- DHX37 (DEAH-box helicase 37)
- RPL10L (ribosomal protein L10 like)
- EIF1AX (eukaryotic translation initiation factor 1A X-linked)
- MPV17L (MPV17 mitochondrial inner membrane protein like)
- RPS28 (ribosomal protein S28)
- RPS27 (ribosomal protein S27)
- RRS1 (regulator of ribosome synthesis 1)
- EIF5 (eukaryotic translation initiation factor 5)
- EFL1 (elongation factor like GTPase 1)
- MRPS2 (mitochondrial ribosomal protein S2)
- RRP7A (ribosomal RNA processing 7 homolog A)
- EIF5B (eukaryotic translation initiation factor 5B)
- SBDS (SBDS ribosome maturation factor)
- NOP53 (NOP53 ribosome biogenesis factor)
- RPL5 (ribosomal protein L5)
- C1QBP (complement C1q binding protein)
- RPS14 (ribosomal protein S14)
- RPSA2 (ribosomal protein SA 2)
- BRIX1 (biogenesis of ribosomes BRX1)
- EIF2A (eukaryotic translation initiation factor 2A)
- PWP2 (PWP2 small subunit processome component)
- MTERF4 (mitochondrial transcription termination factor 4)
- NOP2 (NOP2 nucleolar protein)
- NPM1 (nucleophosmin 1)
- RPSA (ribosomal protein SA)

Set: ribosome assembly
The aggregation, arrangement and bonding together of the mature ribosome and of its subunits. (Gene Ontology, GO_0042255)
Link: http://amigo.geneontology.org/amigo/term/GO:0042255
